# cardiocyte differentiation (GO:0035051)

Organism: Drosophila melanogaster
Source: FlyEnrichr library GO Biological Process GeneRIF
Set type: genes linked to the term through PubMed papers that mention both

Genes (10):
- 192347
- DAAM (Dishevelled Associated Activator of Morphogenesis)
- dia (diaphanous)
- Dscam1 (Down syndrome cell adhesion molecule 1)
- Mef2 (Myocyte enhancer factor 2)
- sd (scalloped)
- unc-5 (unc-5)
- vg (vestigial)
- Zasp52 (Z band alternatively spliced PDZ-motif protein 52)
- Zasp66 (Z band alternatively spliced PDZ-motif protein 66)
